Gene list: REACTOME_THYROXINE_BIOSYNTHESIS
Species: Mus musculus
Database: MSigDB 2026.2.Mm, Reactome pathways
Description: Thyroxine biosynthesis
Exact source: R-MMU-209968

Members (13):
Tpo, Slc5a5, Duoxa2, Duoxa1, Dio1, Cav1, Duox1, Iyd, Txndc11, Tshb, Cga, Dio3, Duox2
